hereditary spastic paraplegia 70
Rattus norvegicus, Rat Genome Database disease ontology annotations

A hereditary spastic paraplegia characterized by infantile onset of motor delay and difficulties walking due to spasticity of the lower limbs that has material basis in compound heterozygous mutation in the MARS1 gene on chromosome 12q13.3.

Identifier: DOID:0070454
Synonyms: autosomal recessive spastic paraplegia 70; SPG70
Parent terms: is a autosomal recessive disease; is a hereditary spastic paraplegia
Evidence codes: ISO sequence orthology

Genes annotated directly (1):
- Mars1 (methionyl-tRNA synthetase 1): ISO from OMIM; ISO from ClinVar PMID:25741868
